# PTK6 family tyrosine kinases

Organism: Homo sapiens
Source: HGNC gene groups

References: PMID:9749526.

Members (2):
- PTK6 (protein tyrosine kinase 6)
- SRMS (src-related kinase lacking C-terminal regulatory tyrosine and N-terminal myristylation sites)

Identifier: HGNC group 1645
Parent terms: subgroup of Non-receptor tyrosine kinases
